microRNA set: GO0019206 nucleoside kinase activity
Species: Homo sapiens
Database: miEAA, miRWalk GO mature

microRNAs (12):
hsa-miR-186-3p, hsa-miR-215-5p, hsa-miR-192-5p, hsa-miR-193b-3p, hsa-miR-326, hsa-miR-148b-3p, hsa-miR-128-3p, hsa-miR-103a-3p, hsa-miR-26b-5p, hsa-let-7b-5p, hsa-miR-361-5p, hsa-miR-34a-5p
